# PMC7576810-41419 2020 3099 MOESM9 ESM.xlsx-MS Analysis EVI1-WT Vs EVI1-S43-Unnamed 0 MECOM

Organism: Homo sapiens
Source: Enrichr library Rummagene transcription factors
Set type: gene sets mined from supplementary tables of open-access papers
Resource: https://rummagene.com/

Genes (1277):
SDHB, SNRPA1, GSTM3, MAT2B, NOLC1, TOMM22, NDUFA8, SRRM3, MATR3, DCAF7, RPN2, CMAS, ILF3, CCDC138, SNRPB2, CASP3, SRM, TOR1AIP1, SERPINB6, HINT1, OSBPL1A, SCN9A, PSMD13, DNPH1, HDDC2,
RPS6, RPS13, ERH, DAZAP1, AHR, TMED2, SMC4, PSMD8, MAST2, TNPO1, RASSF8, HBB, PLAG1, F7, GMDS, POLR2E, PARK7, GRB2, GC, NACA, CKMT1B, FBL, TP53BP2, GSS, PSMG2,
DDX6, NMBR, KRTAP13-4, ARF6, PPP2CB, EIF5, HMGN5, DCTD, MECOM, FKBP4, LMAN1, RECQL4, SFXN1, PMPCB, SSR1, PDXK, ITGB1BP1, MARF1, NDUFS3, RPS10, LIN7C, RPL22, HNRNPA1, STIP1, HDGF,
PAX7, CCDC74B, HSPE1, IRAG2, HARBI1, SNURF, APRT, HMGA2, PRDX1, FAM171A2, ARPC3, FOXP2, CTRB1, DDX23, SAMM50, CLIC4, SRPRB, PHB1, GPS1, PYGB, ZNF136, RAB2B, MACROH2A1, PSME1, ARMC3,
JPT2, ATP5PD, VPS25, DDOST, CSF1R, SSX4, ATXN7L2, APOH, ALDOC, PRDM11, AHDC1, IDH3B, CNDP2, COMMD10, NDUFS8, PCDH15, ATP6V1E1, TNFSF12-TNFSF13, MT-CYB, FLAD1, NCOR2, ATP5F1B, EIF3M, RPS3A, RPS3,
ETFA, ADGRV1, SNTB2, ASRGL1, RALA, ATP2A2, RAD18, DNAJB8, PRSS3, ANP32E, SMC1A, HPX, ACLY, DOC2A, SEPTIN4, MYL12B, WWOX, LIG3, AKR1B1, RBMX, COPS8, SCLY, GAR1, GNPNAT1, CYRIB,
COPS4, RNF181, GNB3, SERPINC1, NDUFS7, MRPS23, APMAP, FH, HSP90AA1, FGA, PMVK, ZC3H15, PSMD6, CAMTA2, NUDT5, UBAP2L, AIMP1, HRG, PSMA2, DRAP1, SETSIP, SSX4B, FAM120B, SGTA, NAE1,
SLC25A23, RBM15, THRB, ZNF740, SLC3A2, RPP30, ISYNA1, PSMA1, RPL24, GPX4, EIF3A, ROCK1, COPZ1, GTPBP2, PGD, ST13, PTK6, FAM47A, MYCBPAP, DTYMK, UBE2D3, BMPR2, MYL6B, PRKAR2A, PSMG1,
PDS5A, UBXN1, ZNF574, RUVBL1, VDAC1, DNPEP, LRRC59, LDHB, TLDC2, PPP1R3G, HNRNPA1L2, UQCRFS1, PGM3, KIF3C, CDC42, ACACB, NCOA7, HSP90AA4P, DCXR, FEN1, KRT9, CACYBP, TPT1P8, SAE1, PSME2,
UBE2NL, SRSF9, PSMD11, GSTP1, CNN3, AK9, FAM111A, FAM47DP, MANF, FBXO22, ZBTB1, DUT, HSD17B4, TLN2, GSPT1, UCHL1, ANXA2, AACS, YKT6, NUP160, SUGT1, TRUB1, TJP2, EXOSC4, TARS3,
SPATA7, EFEMP1, SBDS, HAX1, SLC25A3, REV1, SSH1, SRSF1, H1-4, MRPL46, ZNF652, SRSF2, UBN2, UBE2L3, ACOT7, EIF2S3B, TUBA1B, MYLK3, SURF2, DPP7, GSTO1, CIAPIN1, EIF3B, PRIM2, AIFM1,
CTBP2, FGG, SYNE2, LRPPRC, SERPINA1, CD200, DNAJA2, DDX1, DAP3, EIF4E, RCC1, PTPMT1, COQ8B, SLC4A7, PCCA, CKMT1A, ALDH3A2, RPS5, KAT5, CORO1C, SMC3, DSG4, SMS, UCHL3, CNTLN,
APEX1, ANKRD6, PLXDC1, PFDN2, PCCB, LHX2, PSMA5, H2BC5, NSUN5P2, TBCE, MYL12A, PCBD1, TMED10, MED6, CENPF, GOT1, FGB, TSPAN9, LEPROTL1, PAXX, ATXN2L, GNL1, DCTPP1, CDC42EP1, GUCY2D,
KLHDC3, AP1B1, SNX5, NAXE, PLPBP, CEP295NL, SV2B, MTHFS, NUP85, PRPSAP2, SNX7, SLC16A1, UMPS, AGPAT1, EXOC7, SMG5, RTN3, ALDH7A1, KCTD12, PLEKHA6, HNRNPA0, GSN, RAN, SLC39A11, ATP5PO,
FSCN1, ELAVL1, IARS1, SSX5, KDM1A, CALR, GGCT, CSK, LAMP2, LBR, SYNGR2, RPL7L1, CIRBP, BUB3, PSMC5, TKT, NEB, KNG1, ZNF333, SYNCRIP, CANX, AKR7L, PDLIM1, CAP1, ZNF696,
PTPN5, HTATSF1, ILF2, TTR, TIMM50, SEC24B, EMC8, CD44, HARS1, PRPF31, ACAT2, PRPF19, TBCB, ZC3H11B, ERICH3, NPM2, ALPK2, SRCAP, DIMT1, PAFAH1B3, RPS4X, DDX19A, CSNK2B, TPM3, ADI1,
PRR15, PLCL2, CTSL, HOOK2, SSX9P, CARS1, MCCC2, MMS22L, RPS8, MCM2, TMEM62, TIPRL, TSLIG3B, ORM2, SNX3, SULT1A1, LDAH, DNHD1, NIT1, APOA4, BRSK2, SLC39A6, TTC4, C4B_2, LANCL1,
UBE2N, DNAH10, DIABLO, PCBP1, CHCHD3, RNPS1, SET, IMPDH2, PYCR3, BTNL2, TPD52L2, LRTM3, GSPT2, IDH3A, IRS1, HNRNPA1L3, TRIR, HBA1, PGRMC2, PUF60, SSX7, OR10G7, OTUB1, OAT, NRBF2,
MUC20, EWSR1, CAMK4, RSU1, DNAH17, ANXA7, RPS11, RBBP4, PHB2, NUFIP1, CBL, EXOSC8, PDHB, DMXL2, CYLD, ORM1, EIF3D, FBLN1, CDK1, RTCB, SUPT16H, OSGEP, TMX1, LAMB3, EIF2B3,
PYGL, H2AC20, ECH1, LRPAP1, NLE1, IGFN1, SRSF3, PRKACA, RAB9B, RAB11B, HMGN1, SSX1, CS, CUTA, UGGT1, UBA1, ARPC2, CDK3, FKBP3, LONP1, SULT1A2, C4B, EEF1D, MTERF1, NDUFB10,
ALDH1L1, LRRK2, CIT, SPATA13, WDR45, RPL8, SSX6P, TCFL5, FCGBP, DPM1, STOML2, CYSLTR1, CARM1, RTCA, ATP2B2, GNGT2, PEBP1, LIMCH1, PELP1, PWWP3B, DCAF12, ARID1B, PSMB6, CSTF1, MMAB,
SORBS2, ZNF236, SNRPN, AKR7A2, ATP5F1C, OR10G9, RNF2, PRMT1, HADHB, EEF1G, NPM1, ELFN2, HPR, SRRT, MROH8, CAND1, HGH1, PPP5C, APAF1, LSM12, CSNK2A1, SCARF2, PCDHGB8P, PRPS1, EIF2S1,
ATP1A1, TNFRSF19, OR10G4, HACL1, TTC17, ZW10, OLA1, NANS, IRF5, SULT1A3, CYC1, CHEK1, BCAP31, STING1, MZT2A, SMC2, RFC2, NTPCR, PXDN, HNRNPAB, SYNE1, SARNP, DOK1, RPS24, KPNA2,
MNDA, RPL13A, DOCK11, RTRAF, DAAM2, RSL1D1, PNPO, STRAP, PLBD1, URB1, SPINK8, NAA10, CBR1, KLHL3, WARS1, HSPA1B, ATXN1L, CCDC38, PYHIN1, APBA3, AMPD2, DCHS2, COPE, RNH1, PGAM5,
PSMC4, LUC7L2, PDCD6IP, CBX1, PIK3AP1, TLN1, DRG1, EIF4H, DENND2B, ANXA11, CMTM1, MXD1, PSME3, OBSCN, BLVRA, THYN1, DPH1, TRRAP, PDCD6, PHOX2A, DNMT3A, RHOA, DST, BPNT1, DHRS7C,
KLHL1, MTCH2, RPSA, GLOD4, MRPS35, TMA7, TPT1, CYB5R3, RAB1B, PPIF, EMD, CTTN, RPRD1B, DUS2, OAS1, CUX1, PM20D2, NBEA, BCL11A, SSX8P, NIPSNAP2, PCMT1, THEM6, CSRP2, SLC13A1,
ATG16L2, COMMD3, CAPZB, PRMT3, FDPS, DRC9, KCNQ5, TTLL9, THADA, DDAH1, PLS3, ITIH2, COG6, C4A, RYR3, BRAP, TRNT1, PSMB3, PHF20L1, RALY, POLR2H, DNAJC8, TALDO1, VPS54, RPS18,
SRI, ANP32B, HACD3, GALK1, NSUN5, PEPD, CSTF2, NUDC, IGSF23, CPNE3, EDARADD, TMPO, GOT2, DCTN3, CCDC74A, CAMSAP3, DENR, SLC22A10, EEF1E1, PSMD12, MACF1, PITHD1, KIF18B, HMGB2, HNRNPM,
HDLBP, HNRNPH3, AKR1A1, ZNF706, CLCN1, SYF2, ACTR3, FBLL1, RPLP0P6, ARHGEF17, CYLC1, AIP, VBP1, ANXA1, SNRPA, ACAT1, FKBP5, NAP1L4, NSMF, TPI1, OTUD7A, KHSRP, TBR1, PDAP1, SKIC8,
ADSL, SIGMAR1, PPA1, DNAJC9, UPF1, GNPDA1, ALOX12, PGAM1, VXN, KPNB1, MDH2, EIF2S2, APOA2, CNBP, PSPH, RSF1, ATIC, VDAC2, CPVL, TRPC4AP, KCNH3, ASPDH, AHSG, SAR1A, HNRNPCL2,
COQ10A, ABCF1, EGF, ALDH9A1, CAPZA1, PSMB9, VPS35L, PYCR1, VASH2, SP110, RAD23B, PRKCB, PSAT1, LAP3, NKX2-1, PRIM1, BRI3BP, AGK, RAB5C, NIPSNAP1, RASAL1, ZSCAN20, EPM2AIP1, PAFAH1B2, CSNK2A3,
THAP11, PFKFB3, CORO1B, MRPL2, ERP29, EVX2, CACNA1A, SERPINA3, COX4I1, CGGBP1, ACTR1A, ATP6V1B2, ADRM1, CDH2, SLC14A2, EPRS1, SLC25A12, ZNF879, DNAJC7, CSDE1, GLUD2, PSMC6, ARSA, APOE, BRD9,
PFAS, HMGB3, SLC22A25, UBE2M, NDUFAF8, EIF3C, DDX46, ZNF394, MRPS10, SLK, RPL18, CLTC, ATXN10, TMA7B, UCHL5, CBX3, NCOR1, EFCAB5, SLC22A9, PTPN9, ADNP, YWHAE, MYH10, COPS3, CEL,
ZEB2, SCAP, GATD3, NAA15, COPS7B, MRTO4, PAICS, CRKL, ERC2, H3-3A, HMGB1, PRKAG1, CTRB2, PRAF2, PSMD10, SERPINH1, MCM7, HDAC2, RPS2, EXOSC3, DCAF5, ANXA2P2, AATF, MZT2B, SLC49A3,
CALM1, ETF1, MTTP, AK2, TMEM33, NR1H4, AP2A2, ANP32CP, MRPS7, BRSK1, GANAB, GBA2, EIF5A, MRPS27, TAOK3, RBM45, STK26, SLX9, TSKS, EIF6, SYNGR3, TFG, UQCRFS1P1, OSBPL6, ABCD4,
RAP1A, ANXA5, HNRNPCL1, ITSN1, PSMB2, DEPDC1, UBB, MTPN, EIF3H, COPS5, COPS7A, ARF3, IVD, BPIFB2, MALRD1, NUDT15, MAFK, CSTB, CDK5RAP2, GLUD1, RPLP0, CLNS1A, GNAS, JAKMIP3, TRAPPC4,
PA2G4, PSMD9, SLC4A2, STUB1, TXNDC5, PRSS3P2, OR10G8, RO60, CSNK2A2, DEK, EIF3F, GSTK1, UTRN, PSMA7, FAF2, PSMB5, RAB18, MRPS26, BTF3, NAA50, ITIH1, RPSA2, VAT1, RPL27A, PHGDH,
PCNA, APOA1, GLUL, SIK2, VCL, PPP1CA, TRAPPC3, LLGL1, SEC61A2, ADH5, AHI1, APC, ZSWIM6, DDX39B, MYBPC1, EIF3K, DNM2, PMPCA, KIAA1217, RPL27, CCT7, SLC27A1, EXOSC6, XPO5, UBR3,
MRPS31, HBD, RECQL, UBE2L5, ATP9B, PSMD2, RPL11, RAB1C, A2M, TAGLN2, CPNE1, EIF4B, ZNRF2, MCTS1, DENND5A, ST13P5, ADAM28, IKZF2, AASDHPPT, AMBP, MT-ATP6, ATP5PB, PAPPA, SHROOM3, PRSS2,
PLEKHA1, PSMD14, PTPN11, RBM25, SSB, PGLS, LTA4H, MRPS22, FASN, ABI2, ANK2, TFAM, ETFB, PDLIM5, SLC12A5, EIF3I, KRTAP13-1, CMPK1, ACAD9, TAB1, EDRF1, AMDHD1, DARS1, VPS26A, PSMD7,
ALKBH5, ALDH6A1, PCNP, CAMSAP1, SSX2, PAPSS2, DSTN, SLC25A24, DUSP3, ERP44, EIF3G, RALGAPA2, MTHFD2, BID, PRPH, CCDC171, POLDIP3, TIGAR, ZNF207, PSMA4, CCDC180, FHL1, TF, GDI2, SHMT2,
MAPK1, KRTAP13-2, ADGB, PSMB4, HSD17B12, FANCB, PLOD3, SOCS6, PRKDC, NAA60, RAB7A, PPP2R2A, SSX3, COPS2, PIN4, VPS18, CPSF6, HNRNPC, SRSF4, HK1, BSG, HADH, DUSP12, ECHS1, ATP10D,
VTA1, HP, ALDH2, NASP, MOB1A, COL4A4, SF3B4, HAGH, RACK1, VAPB, TSNAXIP1, PSMA6, A1BG, GPHN, ARHGDIA, ZMYM6, BRAF, ZDHHC3, EIF2S3, LYPLAL1, ANP32A, SNX6, RUNDC3A, PFN2, STOML1,
HNRNPCL4, API5, TPTE, PPIE, PNP, SSBP1, REN, PSMA3, RFC3, LNX2, NBEAL1, SPIN1, CDIPT, CFAP69, SULT1A4, RFC5, PIN1, CDAN1, AARS1, APOB, EIF3CL, EIF3E, DGCR8, PTBP1, PPP1CB,
SERPING1, DDHD1, TRIP13, TMEM109, AFF1, ECI1, SERBP1, TYK2, AP1G1, CAD, WDR35, TACO1, HACE1, COPS6, MRNIP, PRSS1, GRPEL1, FAM47B, SKP1, ESD, NHERF1, CASP8, PSMD4, EIF4G1, SEPTIN7,
MDH1, PITPNA, PRPS1L1, LANCL2, ZNF609, MRPL58, ARL1, MKLN1, NDUFV1, RTN4, PTF1A, NME1, ATP8B1, CIP2A, TMEM131, FTO, UFC1, MAPRE1, MOB2, ERMN, AHCY, RAD21, VPS33A, CBR4, ZC3H11A,
EIF2D, CLASP1, DNAJA3, FDFT1, ANKRD11, HBA2, ALS2, KRT82, MSH2, KLK12, RDH11, DDX56, CROT, ADPRS, SPATA33, NUDT16L1, DLX6, UQCRC1, EHMT1, DCTN2, NPM3, NPC1L1, NAP1L1, TTN, TWF1,
PRRX1, EIF5AL1, ACP1, HDDC3, LOXHD1, SSX2B, MPPED1, EXOSC2, SYTL2, MIB2, ARHGAP9, PIK3C3, EIF3J, PTPA, TK1, AKR7A3, AK1, NOC4L, CLIC1, ST13P4, USP4, PGAM4, DDX17, RRM1, MAP4,
PSMC3, ARMCX2, PITPNB, FAM47C, RFC4, ARL2, EXOG, PSMF1, RAB21, ADCY1, PDIA3, B4GALNT2, DUOXA1, H1-10, SLC4A1AP, MCF2L, TMEM106C, TMA16, CP, DENND4A, MED12L, CLU, SLC25A11, COL7A1, DCX,
DLST, YBX1, SERPINA9, PABPN1, CTSV, HNRNPUL2, TET2, RUVBL2, DLD, ITIH4, TECR, GRWD1, TNFSF12, GNA13, PSMD1, PSMC2, RPL7, RAB11A, CAPNS1, CPSF7, RPL4, MOB1B, GLRX3, SLC25A1, BAP1,
CAB39, APOC3, SLAIN2, SRP54, SMNDC1, ZFAND4, DPY19L4, IQGAP1, RBM17, RPS7, RANBP1, PAWR, ISG20L2, NDUFA10, RCN2, PGRMC1, SEC14L4, CACNG6, VTN, PSMB7, TPTE2, UBE2K, ADSS2, CDC37, H3-5,
GLO1, CREBRF

Study: PMC7576810
